Transcription factor: ETV6 (ETS variant transcription factor 6)
Species: Homo sapiens
Database: DoRothEA, low-confidence levels D and E
Confidence scale: A (highest, curated) to E (lowest, predicted from motifs or co-expression)

Confidence D, negative mode of regulation (113):
MAP3K5, MAD2L1, AC136289.1, ANXA2R, VMP1, SREBF2-AS1, RNU4ATAC7P, ARHGAP26, HMGB1P1, GAS2, RP1, LINC00698, PCYT1A, PIP4K2A, VAV3, PRMT6, PVT1, RNU7-1, RERE, IFNGR1, NTNG1, RNU2-1, ADAMTS9, SEPTIN9, PMEPA1,
SULF2, NCOA3, PDE4B, RHOG, CTD, RBM47, RAD51B, CSDE1, ATXN7, ARFGEF2, TRIM33, MEF2C, SPRED2, AKAP13, FNBP1, KCND3, P2RY8, RHO, TEX14, VASP, CAP1, TRIM37, CADPS, LINC01661, ATP9A,
PTK2B, ST6GAL1, PLCG2, DOK5, SPTBN1, BCAS1, BHLHE40, PKMP1, ITPR2, KRT8P35, HIVEP2, RAD51C, MIDEAS, MARCHF10, SYT6, IER5, GSE1, RFTN1, TMSB4X, BRIP1, Y_RNA.691, METAZOA_SRP.123, CREB5, SYNPR, LINC00494,
DENND3, USP32, SNTN, SLC1A5, AUTS2, BCAS4, XYLT1, TNFAIP8, DOCK10, SMAD3, PRPF31, MRPL57P1, ZMYND8, PTPRG, AC006076.1, METAZOA_SRP.92, U3.21, UBL5P3, DENND2C, ARHGEF3, DUSP22, GRAMD1B, PRICKLE2, TMEM131L, RNA5SP134,
RUNX1, PRKCB, HIPK1, LINC01754, NFATC2, FYN, RPL10AP6, FNDC3B, CHCT1, PREX1, SUMO1P1, RNU6-1, BCAS3

Confidence D, positive mode of regulation (3):
BBC3 CDKN1A IGFBP5
